Organism: Mus musculus
Source: miEAA, GO Annotations indirect mature

microRNAs (7):
mmu-miR-1195 mmu-miR-24-3p mmu-miR-3089-5p mmu-miR-3106-5p mmu-miR-546 mmu-miR-679-5p mmu-miR-713

microRNA set: tyrosinase activity (GO:0004503)
